GO term: P-type potassium transmembrane transporter activity
Species: Canis lupus familiaris
Database: Gene Ontology annotations
Description: Enables the transfer of a solute or solutes from one side of a membrane to the other according to the reaction: ATP + H2O + K+(out) = ADP + phosphate + K+(in).
Identifier: GO:0008556
Synonyms: ATP-dependent potassium transmembrane transporter activity; K+-transporting ATPase activity; potassium transmembrane transporter activity, phosphorylative mechanism; potassium transporting ATPase activity; potassium-transporting ATPase activity; potassium-uptake-ATPase activity
Parent terms: is a potassium ion transmembrane transporter activity; is a P-type ion transporter activity; is a ATPase-coupled monoatomic cation transmembrane transporter activity
Child terms with annotated genes: P-type sodium:potassium-exchanging transporter activity (6); P-type potassium:proton transporter activity (2)
Aspect: molecular function
Evidence codes: IEA electronic annotation

Genes annotated directly: enables, IEA (5):
ATP12A, ATP1A1, ATP1A2, ATP1A3, ATP4A

Further genes annotated to more specific terms (1):
ATP1B1
